# GO0031305 integral to mitochondrial inner membrane

Organism: Mus musculus
Source: miEAA, miRWalk GO mature

microRNAs (3):
mmu-miR-122-5p mmu-miR-190a-5p mmu-miR-425-5p
